transcription factor TFIIK complex
Danio rerio, Gene Ontology annotations

A transcription factor complex that forms part of the holo TFIIH complex. In Saccharomyces/human, TFIIK contains Ccl1p/Cyclin H, Tfb3p/MAT1 and Kin28p/CDK7.

Identifier: GO:0070985
Synonyms: TFIIK complex
Parent terms: is a RNA polymerase II transcription regulator complex; part of transcription factor TFIIH holo complex
Aspect: cellular component
Evidence codes: IEA electronic annotation

Genes annotated directly (1):
- ccnh (cyclin H): part of, IEA
